Compound: LY2857785
Species: Homo sapiens
Database: Probes & Drugs

Targets (8):
- CCNC (cyclin C): biochemical pActivity 7.8
- CCNH (cyclin H): cellular pActivity 6.61
- CCNT1 (cyclin T1): cellular pActivity 7.96
- CDK2 (cyclin dependent kinase 2): biochemical pActivity 6.4
- CDK7 (cyclin dependent kinase 7): cellular pActivity 6.61
- CDK8 (cyclin dependent kinase 8): biochemical pActivity 7.8
- CDK9 (cyclin dependent kinase 9): biochemical pActivity 7.96
- MNAT1 (MNAT1 component of CDK activating kinase): cellular pActivity 6.61
